GO term: spermine oxidase activity
Species: Arabidopsis thaliana
Database: Gene Ontology annotations
Description: Catalysis of the reaction: H2O + O2 + spermine = 3-aminopropanal + H2O2 + spermidine. Weak activity with N(1)-acetylspermine. The Arabidopsis thaliana enzyme converts norspermine to norspermidine.
Identifier: GO:0052901
Parent terms: is a polyamine oxidase activity
Aspect: molecular function
Evidence codes: EXP inferred from experiment; IBA biological aspect of ancestor; IEA electronic annotation

Genes annotated directly (5):
- PAO2 (polyamine oxidase 2): enables, EXP PMID:21081665; IBA; IEA
- PAO5 (polyamine oxidase 5): enables, EXP PMID:24550437; IEA
- PAO3 (polyamine oxidase 3): enables, EXP PMID:18583528; IBA; IEA
- PAO4 (polyamine oxidase 4): enables, EXP PMID:18703589; IEA; IBA
- PAO1 (polyamine oxidase 1): enables, EXP PMID:16778015; IEA
